Organism: Homo sapiens
Source: TFLink, small-scale evidence

Targets (1):
- NTF3 (neurotrophin 3): inferred by curator [TRRUST]; PMID 19247725, 29087512

Transcription factor: ZNF175 (zinc finger protein 175)
